Panel: Prepair 500+ (part 3 of 3)
Species: Homo sapiens
Database: PanelApp Australia gene panels (green: diagnostic grade; amber: borderline; red: low evidence)
Description: This panel is a subset of the prepair 1000+ panel that was originally developed as part of the Australian Reproductive Genetic Carrier Screening Research Project, also known as Mackenzie’s Mission (Kirk et al 2020; PMID: 32678339). It has been further revised by Victorian Clinical Genetics Services based on research findings and experience of the clinical and laboratory teams. Genes included are associated with conditions that have an onset in childhood, are able to be screened using existing technology, have a severe impact on the affected individual, and have limited and/or burdensome treatment. Genes associated with treatable conditions are only included if the conditions are not covered by newborn screening in Australia. Please note only Green genes are analysed and reported.
Parent terms: is a Screening

Genes on the panel, continued:
- GORAB: green, (biallelic; Geroderma osteodysplasticum, MIM#231070; MONDO:0009271) PMID:19681135 PMID:9018419
- TTC8: green, (biallelic; Bardet-Biedl syndrome 8, MIM #615985) PMID:14520415 PMID:19797195
- PRF1: green, (biallelic; Haemophagocytic lymphohistiocytosis, familial, 2 MIM#603553) PMID:19595804 PMID:26199792
- CTSD: green, (biallelic; Ceroid lipofuscinosis, neuronal, 10, MIM# 610127)
- GNE: red, (biallelic; Nonaka myopathy MIM#605820; Thrombocytopenia 12 with or without myopathy MIM#620757) PMID:25257349 PMID:17549255
- ENPP1: green, (biallelic; Arterial calcification, generalized, of infancy, 1 MIM#208000; Hypophosphatemic rickets, autosomal recessive, 2 MIM#613312) PMID:36150100
- UBR1: green, (biallelic; Johanson-Blizzard syndrome MIM#243800) PMID:24599544 PMID:18553553
- HSD3B2: green, (biallelic; Adrenal hyperplasia, congenital, due to 3-beta-hydroxysteroid dehydrogenase 2 deficiency, MIM#201810) PMID:33757164 PMID:1363812
- VLDLR: green, (biallelic; Cerebellar hypoplasia, impaired intellectual development, and dysequilibrium syndrome 1, MIM#224050) PMID:16080122 PMID:18326629
- MLC1: green, (biallelic; Megalencephalic leukoencephalopathy with subcortical cysts 1, MIM #604004) PMID:11254442 PMID:18757878
- GUSB: green, (biallelic; Mucopolysaccharidosis VII, MIM# 253220) PMID:31661765 PMID:32063397
- HPS6: green, (biallelic; Hermansky-Pudlak syndrome 6, MIM# 614075) PMID:12548288 PMID:17041891
- RTEL1: green, (biallelic; Dyskeratosis congenita, autosomal recessive 5, MIM#615190) PMID:23453664
- CLCN5: green, (x-linked; Dent disease, MIM#300009)
- FLNA: green, (x-linked; Frontometaphyseal dysplasia 1, MIM#305620; Heterotopia, periventricular, 1, MIM#300049) PMID:30089473 PMID:26471271
- FANCB: green, (x-linked; Fanconi anaemia, complementation group B, MIM#300514)
- GNPAT: green, (biallelic; Rhizomelic chondrodysplasia punctata, type 2 (MIM# 222765)) PMID:9536089 PMID:11152660
- CYP27A1: green, (biallelic; Cerebrotendinous xanthomatosis, MIM#213700)
- ECHS1: green, (biallelic; Mitochondrial short-chain enoyl-CoA hydratase 1 deficiency MIM# 616277) PMID:32642440
- ASPM: green, (biallelic; Microcephaly 5, primary, autosomal recessive (MIM#608716)) PMID:18452193 PMID:19332161
- BCS1L: green, (biallelic; GRACILE syndrome, MIM#603358; Mitochondrial complex III deficiency, nuclear type 1, MIM#124000) PMID:26563427 PMID:17314340
- PQBP1: green, (x-linked; Renpenning syndrome MIM#309500) PMID:31840929 PMID:14634649
- NDUFAF5: green, (biallelic; Mitochondrial complex I deficiency, nuclear type 16 MIM#618238)
- WWOX: green, (biallelic; Spinocerebellar ataxia, autosomal recessive 12, MIM# 614322; Developmental and epileptic encephalopathy 28, MIM# 616211) PMID:33916893
- IGHMBP2 (immunoglobulin mu DNA binding protein 2): green, (biallelic; Neuronopathy, distal hereditary motor, autosomal recessive 1 MIM#604320; Charcot-Marie-Tooth disease, axonal, type 2S MIM#616155) PMID:34785121 PMID:25439726
- MCPH1 (microcephalin 1): green, (biallelic; Microcephaly 1, primary, autosomal recessive, MIM#251200) PMID:20978018 PMID:30351297
- CASK: green, (x-linked; X-linked syndromic intellectual disability MONDO:0020119) PMID:21954287 PMID:12522552
- MTTP: green, (biallelic; Abetalipoproteinaemia MIM#200100) PMID:17275380 PMID:34078172
- FBP1 (fructose-bisphosphatase 1): green, (biallelic; Fructose-1,6-bisphosphatase deficiency, MIM#229700)
- EMD: green, (x-linked; Emery-Dreifuss muscular dystrophy 1, X-linked, MIM# 310300) PMID:21697856 PMID:31802929
- SLC25A1: green, (biallelic; Combined D-2- and L-2-hydroxyglutaric aciduria, MIM#615182; Myasthenic syndrome, congenital, 23, presynaptic, MIM#618197) PMID:20301347 PMID:26870663
- PANK2: green, (biallelic; HARP syndrome (MIM#607236); Neurodegeneration with brain iron accumulation 1 (MIM#234200)) PMID:15911822
- MYO7A (myosin VIIA): green, (biallelic; Usher syndrome, type 1B, MIM# 276900) PMID:29400105 PMID:8160750
- MTMR2: green, (biallelic; Charcot-Marie-Tooth disease, type 4B1, MIM#601382)
- POMGNT1: green, (biallelic; Muscular dystrophy-dystroglycanopathy (congenital with brain and eye anomalies), type A3, MIM#253280; Muscular dystrophy-dystroglycanopathy (congenital with men) PMID:27391550 PMID:26908613
- HYCC1: green, (biallelic; Leukodystrophy, hypomyelinating, 5 MIM#610532) PMID:16951682 PMID:21911699
- HCFC1: green, (x-linked; Methylmalonic aciduria and homocysteinemia, cblX type, MIM#309541) PMID:34164576
- SGCB: green, (biallelic; Muscular dystrophy, limb-girdle, autosomal recessive 4 MIM#604286)
- FKBP10: green, (biallelic; Bruck syndrome 1, MIM#259450; osteogenesis imperfecta, type XI, MIM#610968) PMID:20362275 PMID:22718341
- LRP2: green, (biallelic; Donnai-Barrow syndrome, MIM #222448) PMID:17632512 PMID:20301732
- MOCS2: green, (biallelic; Molybdenum cofactor deficiency B (MIM#252160)) PMID:10053004 PMID:31848698
- IDUA (alpha-L-iduronidase): green, (biallelic; Mucopolysaccharidosis Ih, MIM#607014)
- MANBA: green, (biallelic; Mannosidosis, beta, MIM#248510)
- ACOX1: green, (biallelic; Peroxisomal acyl-CoA oxidase deficiency, MIM#264470) PMID:32169171 PMID:17458872
- EXOSC3: green, (biallelic; Pontocerebellar hypoplasia, type 1B, MIM# 614678) PMID:22544365 PMID:23284067
- ARL6: green, (biallelic; Bardet-Biedl syndrome 3, MIM# 600151) PMID:15258860 PMID:32361989
- LMNA: green, (biallelic; Restrictive dermopathy, lethal, MIM#275210; Mandibuloacral dysplasia, MIM# 248370) PMID:18551513 PMID:17377071
- HPS5: green, (biallelic; Hermansky-Pudlak syndrome 5 MIM#614074)
- KCNJ1: green, (biallelic; Bartter syndrome, type 2, MIM#241200)
- EVC2: green, (biallelic; Ellis-van Creveld syndrome MIM#225500) PMID:23220543 PMID:10700184
- DHCR24: green, (biallelic; Desmosterolosis, MIM#602398) PMID:33524375 PMID:21671375
- COL4A4: green, (biallelic; Alport syndrome 2, autosomal recessive MIM# 203780) PMID:20301386
- PGM1: green, (biallelic; Congenital disorder of glycosylation, type It (MIM#614921)) PMID:24499211 PMID:33342467
- TGM1: green, (biallelic; Ichthyosis, congenital, autosomal recessive 1, MIM#242300) PMID:9326318 PMID:10482949
- TH: green, (biallelic; Segawa syndrome, recessive, MIM# 605407)
- PIGG: green, (biallelic; Neurodevelopmental disorder with or without hypotonia, seizures, and cerebellar atrophy	MIM#616917) PMID:26996948
- GATM: green, (biallelic; Cerebral creatine deficiency syndrome 3 MIM#612718; AGAT deficiency MONDO:0012996) PMID:11555793 PMID:27604308
- CYP1B1 (cytochrome P450 family 1 subfamily B member 1): green, (biallelic; Anterior segment dysgenesis 6, multiple subtypes, MIM#617315) PMID:9463332 PMID:10655546
- MKKS: green, (biallelic; Bardet-Biedl syndrome 6 MIM#605231; McKusick-Kaufman syndrome MIM#236700) PMID:10973238 PMID:10973251
- NPHS2: green, (biallelic; Nephrotic syndrome, type 2 MIM#600995) PMID:32467597 PMID:30260545
- FHL1: green, (x-linked; Reducing body myopathy MONDO:0019948; X-linked Emery-Dreifuss muscular dystrophy MONDO:0010680) PMID:19716112 PMID:20186852
- NBN: green, (biallelic; Nijmegen breakage syndrome (MIM#251260)) PMID:33488600 PMID:33082212
- B3GLCT: green, (biallelic; Peters-plus syndrome (MIM#261540)) PMID:23161355 PMID:18798333
- UGT1A1: green, (biallelic; Bilirubin UDP-glucuronosyltransferase 1 deficiency (Disorders of bile acid metabolism and transport); Crigler-Najjar syndrome, type I MIM#218800) PMID:12983120 PMID:37585628
- QDPR: green, (biallelic; Hyperphenylalaninaemia, BH4-deficient, C, MIM# 261630) PMID:11153907
- FOXRED1: green, (biallelic; Mitochondrial complex I deficiency, nuclear type 19, MIM# 618241) PMID:33613441 PMID:20858599
- PEX13 (peroxisomal biogenesis factor 13): green, (biallelic; Peroxisome biogenesis disorder 11A (Zellweger), MIM#614883; Peroxisome biogenesis disorder 11B, MIM#614885)
- PCNT: green, (biallelic; Microcephalic osteodysplastic primordial dwarfism, type II, MIM# 210720; MONDO:0008872) PMID:18174396 PMID:12210304
- SLC16A2: green, (x-linked; Allan-Herndon-Dudley syndrome, MIM #300523) PMID:20301789 PMID:20083155
- SGCA: green, (biallelic; Muscular dystrophy, limb-girdle, autosomal recessive 3 MIM#608099; autosomal recessive limb-girdle muscular dystrophy type 2D, MONDO:0011968) PMID:30007747 PMID:9192266
- IVD (isovaleryl-CoA dehydrogenase): green, (biallelic; Isovaleric acidemia, MIM #243500) PMID:38484105 PMID:15486829
- CEP41: green, (biallelic; Joubert syndrome 15, MIM# 614464) PMID:22246503 PMID:36580738
- CPS1: green, (biallelic; Carbamoylphosphate synthetase I deficiency MIM#237300) PMID:8486760 PMID:17310273
- PMM2: green, (biallelic; Congenital disorder of glycosylation, type Ia (MIM#212065))
- RP2: green, (x-linked; Retinitis pigmentosa 2, MIM #312600) PMID:10053026 PMID:11462235
- ACAT1: green, (biallelic; Alpha-methylacetoacetic aciduria, MIM#203750) PMID:17236799 PMID:1715688
- DCX: green, (x-linked; Lissencephaly, X-linked MIM#300067; Subcortical laminal heterotopia, X-linked MIM#300067) PMID:10915612 PMID:9489699
- SLC38A8: green, (biallelic; Foveal hypoplasia 2, with or without optic nerve misrouting and/or anterior segment dysgenesis (MIM#609218)) PMID:24290379 PMID:32744312
- PEX6 (peroxisomal biogenesis factor 6): green, (biallelic; Peroxisome biogenesis disorder 4A (Zellweger), MIM# 614862; Peroxisome biogenesis disorder-4B, MIM# 614863) PMID:8940266 PMID:22894767
- COL27A1: green, (biallelic; Steel syndrome (MIM#615155)) PMID:32360765 PMID:33963180
- HIBCH: green, (biallelic; 3-hydroxyisobutryl-CoA hydrolase deficiency, MIM#250620) PMID:33762937
- MED17: green, (biallelic; Microcephaly, postnatal progressive, with seizures and brain atrophy, MIM#613668) PMID:30345598 PMID:33756211
- CRTAP (cartilage associated protein): green, (biallelic; Osteogenesis imperfecta, type VII MIM#610682) PMID:21955071 PMID:19846465
- PGK1: green, (x-linked; Phosphoglycerate kinase 1 deficiency (MIM#300653)) PMID:28580215 PMID:16567715
- LARS1: green, (biallelic; Infantile liver failure syndrome 1, MIM# 615438)
- FANCD2: green, (biallelic; Fanconi anaemia, complementation group D2, MIM#227646) PMID:20301575 PMID:17436244
- COLEC11: green, (biallelic; 3MC syndrome 2, MIM# 265050; MONDO:0009927) PMID:21258343 PMID:26789649
- PHYH: green, (biallelic; Refsum disease MIM#266500) PMID:20301527 PMID:9326939
- SURF1: green, (biallelic; Mitochondrial complex IV deficiency, nuclear type 1 MIM#220110) PMID:23829769
- EIF2B1: green, (biallelic; Leukoencephalopathy with vanishing white matter 1, with or without ovarian failure MIM#603896) PMID:34745209
- TMTC3: green, (biallelic; Lissencephaly 8 MIM#617255, MONDO:0014992) PMID:27773428 PMID:28973161
- OFD1: green, (x-linked; Joubert syndrome 10 MIM#300804; Simpson-Golabi-Behmel syndrome, type 2 MIM#300209) PMID:22619378 PMID:31373179
- CFTR: green, (biallelic; Cystic fibrosis, MIM#219700; MONDO:0009061) PMID:31199594 PMID:19092437
- SCO2: green, (biallelic; Mitochondrial complex IV deficiency, nuclear type 2 MIM#604377) PMID:15210538 PMID:18924171
- DYSF (dysferlin): green, (biallelic; Miyoshi muscular dystrophy 1 MIM#254130; MONDO:0024545) PMID:37762951 PMID:38540676
- MAN2B1: green, (biallelic; Mannosidosis, alpha-, types I and II, MIM# 248500; MONDO:0009561)
- LAMA3 (laminin subunit alpha 3): green, (biallelic; Epidermolysis bullosa, junctional 2B, severe (MIM#619784); 3. Epidermolysis bullosa, junctional 2C, laryngoonychocutaneous (MIM#245660)) PMID:7633458 PMID:8530087
- ALDH7A1: green, (biallelic; Epilepsy, early-onset, 4, vitamin B6-dependent MIM #266100) PMID:16491085 PMID:17068770
- SLC37A4: green, (biallelic; Glycogen storage disease Ib MIM#232220; Glycogen storage disease Ic MIM#232240) PMID:33964207 PMID:9675154
- PAK3: green, (x-linked; Intellectual developmental disorder, X-linked 30 MIM#300558) PMID:9731525 PMID:10946356
- XPA: green, (biallelic; Xeroderma pigmentosum, group A , MIM#278700)
- ADAMTS2 (ADAM metallopeptidase with thrombospondin type 1 motif 2): green, (biallelic; Ehlers-Danlos syndrome, dermatosparaxis type (MIM# 225410)) PMID:30071989 PMID:26765342
- G6PC1: green, (biallelic; Glycogen storage disease Ia (MIM# 232200))
- ERCC8: green, (biallelic; Cockayne syndrome, type A, MIM#216400)
- AHI1: green, (biallelic; Joubert syndrome 3 MIM#608629) PMID:16155189 PMID:20301500
- TULP1: green, (biallelic; Leber congenital amaurosis 15, MIM#613843; Retinitis pigmentosa 14, MIM#600132) PMID:15024725 PMID:17962469
- OSTM1: green, (biallelic; Osteopetrosis, autosomal recessive 5, MIM#259720) PMID:12627228 PMID:15108279
- PEX5: green, (biallelic; Peroxisome biogenesis disorder 2A (Zellweger), MIM#214110) PMID:21031596 PMID:7719337
- FOXN1: green, (biallelic; T-cell immunodeficiency, congenital alopecia, and nail dystrophy MIM#601705) PMID:10206641 PMID:20978268
- FRAS1: green, (biallelic; Fraser syndrome 1 MIM#219000) PMID:12766769 PMID:18671281
- GNPTG: green, (biallelic; Mucolipidosis III gamma, MIM# 252605) PMID:10712439
- TMEM67: green, (biallelic; COACH syndrome 1 MIM#216360; Joubert syndrome 6 MIM#610688) PMID:29891882 PMID:20232449
- AFG2A: green, (biallelic; Neurodevelopmental disorder with hearing loss, seizures, and brain abnormalities, MIM# 616577) PMID:29343804 PMID:26299366
- USH2A: green, (biallelic; Usher syndrome, type 2A, MIM#276901) PMID:20507924 PMID:9624053
- CLN5: green, (biallelic; Ceroid lipofuscinosis, neuronal, 5, MIM# 256731; MONDO:0009745)
- ADGRG1: green, (biallelic; Polymicrogyria, bilateral frontoparietal, MIM#606854) PMID:16240336 PMID:33299078
- LIFR: green, (biallelic; Stuve-Wiedemann syndrome/Schwartz-Jampel type 2 syndrome, MIM#601559) PMID:9674905 PMID:9674906
- IL2RG (interleukin 2 receptor subunit gamma): green, (x-linked; Severe combined immunodeficiency, X-linked, MIM#300400)
- TRIM32: green, (biallelic; Muscular dystrophy, limb-girdle, autosomal recessive 8 MIM#254110) PMID:9634523 PMID:10399877
- SLC46A1: green, (biallelic; Folate malabsorption, hereditary, MIM# 229050) PMID:20301716
- TSEN54: green, (biallelic; Pontocerebellar hypoplasia type 2A (MIM#277470); Pontocerebellar hypoplasia type 4 (MIM#225753)) PMID:20952379
- SLC1A4: green, (biallelic; Spastic tetraplegia, thin corpus callosum, and progressive microcephaly, MIM# 616657) PMID:25930971 PMID:26138499
- DCLRE1C: green, (biallelic; Severe combined immunodeficiency, Athabascan type, MIM# 602450; Omenn syndrome, MIM# 603554) PMID:19953608 PMID:15699179
- CIITA: green, (biallelic; MHC class II deficiency 1 MIM#209920) PMID:8402893 PMID:9099848
- BRWD3: green, (x-linked; Intellectual developmental disorder, X-linked 93 MIM#300659) PMID:17668385 PMID:30628072
- TRIM37: green, (biallelic; Mulibrey nanism MIM#253250) PMID:10888877 PMID:25470042
- CCN6: green, (biallelic; Progressive pseudorheumatoid dysplasia MIM#208230) PMID:26610319
- OSGEP: green, (biallelic; Galloway-Mowat syndrome 3, MIM# 617729) PMID:28805828 PMID:28272532
- ESCO2: green, (biallelic; Roberts-SC phocomelia syndrome (MIM#268300)) PMID:32977150
- TBC1D23: green, (biallelic; Pontocerebellar hypoplasia, type 11 MIM#617695) PMID:28823707 PMID:28823706
- PCDH19: green, (x-linked; Developmental and epileptic encephalopathy 9 (MIM#300088)) PMID:18469813 PMID:30287595
- DLG3 (discs large MAGUK scaffold protein 3): green, (x-linked; Intellectual developmental disorder, X-linked 90 MIM#300850) PMID:24721225 PMID:28777483
- LAMB2: green, (biallelic; Pierson syndrome, MIM# 609049; Nephrotic syndrome, type 5, with or without ocular abnormalities, MIM# 614199)
- HPRT1 (hypoxanthine phosphoribosyltransferase 1): green, (x-linked; Lesch-Nyhan syndrome (MIM#300322)) PMID:20301328
- FTSJ1: green, (x-linked; Intellectual developmental disorder, X-linked 9 MIM#309549) PMID:15342698 PMID:18081026
- LAMA2: green, (biallelic; Muscular dystrophy, congenital, merosin deficient or partially deficient, MIM# 607855; Muscular dystrophy, limb-girdle, autosomal recessive 23, MIM# 618138) PMID:30055037
- BBS12: green, (biallelic; Bardet-Biedl syndrome 12, MIM#615989)
- BBS5: green, (biallelic; Bardet-Biedl syndrome 5, MIM#615983; MONDO:0014434) PMID:19252258 PMID:15137946
- SLC25A13: green, (biallelic; Citrullinemia, type II, neonatal-onset, MIM#605814) PMID:20301360 PMID:21424115
- COL11A2: green, (biallelic; Deafness, autosomal recessive 53 MIM#609706; Fibrochondrogenesis 2 MIM#614524) PMID:10581026 PMID:25633957
- ABCA3 (ATP binding cassette subfamily A member 3): green, (biallelic; Surfactant metabolism dysfunction, pulmonary, 3, 610921 (3))
- MOCS1: green, (biallelic; Molybdenum cofactor deficiency A (MIM#252150)) PMID:27604308 PMID:9731530
- CKAP2L: green, (biallelic; Filippi syndrome MIM#272440) PMID:25439729 PMID:33913579
- GLB1: green, (biallelic; GM1-gangliosidosis, type I MIM#230500; GM1-gangliosidosis, type II MIM#230600) PMID:34539759 PMID:24156116
- GSS (glutathione synthetase): green, (biallelic; Glutathione synthetase deficiency MIM#266130)
- AIPL1: green, (biallelic; Leber congenital amaurosis 4, 604393; Cone-rod dystrophy, 604393) PMID:33067476
- HADH: green, (biallelic; 3-hydroxyacyl-CoA dehydrogenase deficiency MIM#231530) PMID:1835339 PMID:10347277
- MASP1: green, (biallelic; 3MC syndrome 1, MIM# 257920) PMID:26789649 PMID:21258343
- PCCB: green, (biallelic; Propionicacidemia MIM#606054; propionic acidemia MONDO:0011628) PMID:7386459 PMID:9683601
- CPT2: green, (biallelic; CPT II deficiency, infantile MIM#600649; CPT II deficiency, lethal neonatal MIM#608836) PMID:32295037
- HPS1: green, (biallelic; Hermansky-Pudlak syndrome 1, MIM#203300) PMID:8896559 PMID:9497254
- RAB3GAP1 (RAB3 GTPase activating protein catalytic subunit 1): green, (biallelic; Warburg micro syndrome 1, MIM# 600118; Martsolf syndrome 2, MIM# 619420) PMID:15696165 PMID:20512159
- GCDH: green, (biallelic; Glutaric aciduria, type I, MIM#231670) PMID:31788423 PMID:37020324
- SKIC2: green, (biallelic; Trichohepatoenteric syndrome 2, MIM# 614602) PMID:22444670 PMID:34414925
- VRK1: green, (biallelic; Pontocerebellar hypoplasia type 1A, MIM# 607596, MONDO:0011866; Neuronopathy, distal hereditary motor, autosomal recessive 10, MIM# 620542) PMID:38554151 PMID:19646678
- PAH: green, (biallelic; Phenylketonuria, MIM#261600) PMID:27604308 PMID:3008810
- SLC6A8: green, (x-linked; Cerebral creatine deficiency syndrome 1, MIM#300352) PMID:11326334 PMID:11898126
- NDUFV1: green, (biallelic; Mitochondrial complex I deficiency, nuclear type 4 MIM#618225) PMID:34807224
- DLD: green, (biallelic; Dihydrolipoamide dehydrogenase deficiency (MIM#246900)) PMID:39040027
- SLC12A1: green, (biallelic; Bartter syndrome, type 1, MIM#601678) PMID:8640224 PMID:9355073
- NDUFS7: green, (biallelic; Mitochondrial complex I deficiency, nuclear type 3 MIM#618224) PMID:17604671 PMID:17275378
- LRPPRC: green, (biallelic; Mitochondrial complex IV deficiency, nuclear type 5, (French-Canadian) 220111 (3)) PMID:12529507 PMID:12529507
- SPG11: green, (biallelic; Spastic paraplegia 11, autosomal recessive, MIM# 604360) PMID:33581793
- TRMU: green, (biallelic; Liver failure, transient infantile MIM# 613070; acute infantile liver failure due to synthesis defect of mtDNA-encoded proteins MONDO:0013111) PMID:19732863 PMID:36305855
- BBS7: green, (biallelic; Bardet-Biedl syndrome 7, MIM# 615984; MONDO:0014435) PMID:12567324 PMID:21937992
- SLC6A5: green, (biallelic; Hyperekplexia 3, MIM#614618) PMID:31604777 PMID:30847549
- EDA (ectodysplasin A): green, (x-linked; Ectodermal dysplasia 1, hypohidrotic, X-linked MIM#305100; Tooth agenesis, selective, X-linked 1 MIM#313500) PMID:27144394 PMID:8696334
- PRPS1: green, (x-linked; PRPS1 deficiency disorder MONDO:0100061; Phosphoribosylpyrophosphate synthetase superactivity MIM#300661 MONDO:0010395)
- ZBTB24: green, (biallelic; Immunodeficiency-centromeric instability-facial anomalies syndrome 2, MIM# 614069; MONDO:0013553) PMID:23486536
- PDHA1: green, (x-linked; Pyruvate dehydrogenase E1-alpha deficiency (MIM#312170)) PMID:28584645 PMID:22142326
- GNB5 (G protein subunit beta 5): green, (biallelic; Lodder-Merla syndrome, type 1, with impaired intellectual development and cardiac arrhythmia (MIM#617173); Lodder-Merla syndrome, type 2, with developmental del) PMID:34436834
- CLP1: green, (biallelic; Pontocerebellar hypoplasia, type 10 MIM#615803) PMID:24766809 PMID:24766810
- ATP7A: green, (x-linked; Menkes disease(MIM#309400); Occipital horn syndrome(MIM#304150)) PMID:20170900 PMID:33137485
- DHCR7: green, (biallelic; Smith-Lemli-Opitz syndrome (MIM#270400)) PMID:16906538 PMID:10602371
- ATRX: green, (x-linked; Alpha thalassemia X-linked intellectual disability syndrome MONDO:0010519) PMID:16813605 PMID:16955409
- ITPR1: green, (biallelic; Gillespie syndrome, MIM# 206700) PMID:27108797 PMID:31340402
- ARL13B (ARF like GTPase 13B): green, (biallelic; Joubert syndrome 8, MIM# 612291) PMID:38219074 PMID:18674751
- BSND: green, (biallelic; Bartter syndrome, type 4a MIM#602522) PMID:11687798 PMID:19646679
- P3H1: green, (biallelic; Osteogenesis imperfecta, type VIII, MIM#610915) PMID:17277775 PMID:19088120
- MLYCD: green, (biallelic; Malonyl-CoA decarboxylase deficiency, MIM#248360)
- EIF2B3: green, (biallelic; Leukoencephalopathy with vanishing white matter 3, with or without ovarian failure MIM#620313) PMID:11835386 PMID:19158808
- PGM3: green, (biallelic; Immunodeficiency 23, MIM# 615816) PMID:31231132 PMID:33098103
- COL7A1: green, (biallelic; Epidermolysis bullosa dystrophica inversa MIM#226600; Epidermolysis bullosa dystrophica, autosomal recessive MIM#226600) PMID:31670143 PMID:32506467
- PEX1: green, (biallelic; Peroxisome biogenesis disorder 1A (Zellweger), MIM #214100; Heimler syndrome 1, MIM #234580) PMID:20301621 PMID:9398847
- USH1G: green, (biallelic; Usher syndrome, type 1G MIM#606943) PMID:20301442
- GALC: green, (biallelic; Krabbe disease, MIM# 245200; MONDO:0009499) PMID:20886637 PMID:21070211
- STAR: green, (biallelic; Lipoid adrenal hyperplasia MIM#201710) PMID:7892608 PMID:8634702
- ETFDH: green, (biallelic; Glutaric acidemia IIC, MIM# 231680) PMID:31904027
- KRT14: green, (biallelic; Epidermolysis bullosa simplex 1D, generalized, intermediate or severe, autosomal recessive MIM# 601001; MONDO:0010976) PMID:29024068
- SACS: green, (biallelic; Spastic ataxia, Charlevoix-Saguenay type, MIM#270550) PMID:10655055 PMID:14718706
- G6PC3: green, (biallelic; Dursun syndrome, MIM# 612541; Neutropenia, severe congenital 4, autosomal recessive, MIM# 612541)
- PDHB: green, (biallelic; Pyruvate dehydrogenase E1-beta deficiency, MIM #614111) PMID:15138885 PMID:18164639
- ACADM (acyl-CoA dehydrogenase medium chain): green, (biallelic; Acyl-CoA dehydrogenase, medium chain, deficiency of, MIM #201450) PMID:9158144
- TAT: green, (biallelic; Tyrosinaemia, type II, MIM# 276600, MONDO:0010160) PMID:16574453 PMID:28255985
- OPHN1: green, (x-linked; Intellectual developmental disorder, X-linked syndromic, Billuart type MIM#300486; X-linked intellectual disability-cerebellar hypoplasia syndrome MONDO:0010337) PMID:12807966 PMID:16221952
- XIAP: green, (x-linked; Lymphoproliferative syndorme, X-linked, 2 MIM#300635) PMID:22228567 PMID:20489057
- PEX16: green, (biallelic; Peroxisome biogenesis disorder 8A (Zellweger) MIM#614876; Peroxisome biogenesis disorder 8B MIM#614877) PMID:11890679 PMID:9837814
- ATP7B: green, (biallelic; Wilson disease (MIM#277900)) PMID:28433102 PMID:35042319
- SNAP29: green, (biallelic; Cerebral dysgenesis, neuropathy, ichthyosis, and palmoplantar keratoderma syndrome (MIM#609528)) PMID:29051910 PMID:21073448
- NAGA: green, (biallelic; Schindler disease, type I MIM#609241; Schindler disease, type III MIM#609241) PMID:11313741 PMID:31468281
- PLPBP: green, (biallelic; Epilepsy, early-onset, vitamin B6-dependent, MIM#617290) PMID:30668673 PMID:31741821
- GALNS: green, (biallelic; Mucopolysaccharidosis IVA, MIM#253000) PMID:9298823 PMID:23137060
- ERCC4: green, (biallelic; Fanconi anemia, complementation group Q, MIM# 615272 MONDO:0014108; Xeroderma pigmentosum, group F, MIM# 278760 MONDO:0010215)
- CD3D: green, (biallelic; Immunodeficiency 19, severe combined MIM# 615617)
- ABCC8: green, (biallelic; Hyperinsulinemic hypoglycemia, familial, 1, 256450 (3))
- PLOD1: green, (biallelic; Ehlers-Danlos syndrome, kyphoscoliotic type, 1, MIM# 225400) PMID:34161861 PMID:33579342
- DIS3L2: green, (biallelic; Perlman syndrome MIM# 267000) PMID:22306653 PMID:28328139
- TWNK: green, (biallelic; Mitochondrial DNA depletion syndrome 7 (hepatocerebral type), MIM#271245; Perrault syndrome 5, MIM#616138) PMID:31852434 PMID:35035228
- DDC: green, (biallelic; Aromatic L-amino acid decarboxylase deficiency MIM#608643; Aromatic L-amino acid decarboxylase deficiency (MIM#608643))
- ALG6: green, (biallelic; Congenital disorder of glycosylation, type Ic, MIM#603147) PMID:27498540
